Organism: Canis lupus familiaris
Source: Gene Ontology annotations
Aspect: biological process
Evidence codes: IEA electronic annotation; ISS sequence or structural similarity

Genes annotated directly (1):
- GLUL (glutamate-ammonia ligase): involved in, IEA; ISS

Genes annotated directly: involved in, IEA (4):
BMPER RHOJ PDPK1 SEMA4A

Further genes annotated to more specific terms (77):
- AAMP (angio associated migratory cell protein)
- ABL1 (ABL proto-oncogene 1, non-receptor tyrosine kinase)
- ADGRB1 (adhesion G protein-coupled receptor B1)
- AGT (angiotensinogen)
- AKT3 (AKT serine/threonine kinase 3)
- ANGPT1 (angiopoietin 1)
- ANGPT2 (angiopoietin 2)
- ANGPT4 (angiopoietin 4)
- ANXA1 (annexin A1)
- ANXA3 (annexin A3)
- APOE (apolipoprotein E)
- APOH (apolipoprotein H)
- ATOH8 (atonal bHLH transcription factor 8)
- ATP2B4 (ATPase plasma membrane Ca2+ transporting 4)
- BMP10 (bone morphogenetic protein 10)
- CALR (calreticulin)
- CXCL13 (C-X-C motif chemokine ligand 13)
- DAB2IP (DAB2 interacting protein)
- DLL4 (delta like canonical Notch ligand 4)
- DNAJA4 (DnaJ heat shock protein family (Hsp40) member A4)
- EGF (epidermal growth factor)
- EPHA2 (EPH receptor A2)
- FGF1 (fibroblast growth factor 1)
- FGF16 (fibroblast growth factor 16)
- FGF4 (fibroblast growth factor 4)
- FGFBP1 (fibroblast growth factor binding protein 1)
- FOXC2 (forkhead box C2)
- GATA2 (GATA binding protein 2)
- GATA3 (GATA binding protein 3)
- GDF2 (growth differentiation factor 2)
- GPLD1 (glycosylphosphatidylinositol specific phospholipase D1)
- GREM1 (gremlin 1, DAN family BMP antagonist)
- HIF1A (hypoxia inducible factor 1 subunit alpha)
- HMGB1 (high mobility group box 1)
- HMOX1 (heme oxygenase 1)
- ITGB1BP1 (integrin subunit beta 1 binding protein 1)
- KRIT1 (KRIT1 ankyrin repeat containing)
- LGMN (legumain)
- MEOX2 (mesenchyme homeobox 2)
- MET (MET proto-oncogene, receptor tyrosine kinase)
- MMRN1 (multimerin 1)
- MMRN2 (multimerin 2)
- NOTCH1 (notch receptor 1)
- NRP1 (neuropilin 1)
- P2RX4 (purinergic receptor P2X 4)
- PATZ1 (POZ/BTB and AT hook containing zinc finger 1)
- PDCD10 (programmed cell death 10)
- PDGFB (platelet derived growth factor subunit B)
- PIK3C2A (phosphatidylinositol-4-phosphate 3-kinase catalytic subunit type 2 alpha)
- PIK3CB (phosphatidylinositol-4,5-bisphosphate 3-kinase catalytic subunit beta)
- PIK3CD (phosphatidylinositol-4,5-bisphosphate 3-kinase catalytic subunit delta)
- PIK3CG (phosphatidylinositol-4,5-bisphosphate 3-kinase catalytic subunit gamma)
- PLCG1 (phospholipase C gamma 1)
- PLPP3 (phospholipid phosphatase 3)
- PRCP (prolylcarboxypeptidase)
- PRKD2 (protein kinase D2)
- PTK2B (protein tyrosine kinase 2 beta)
- RGCC (regulator of cell cycle)
- RHOB (ras homolog family member B)
- SH3BP1 (SH3 domain binding protein 1)
- SP1 (Sp1 transcription factor)
- SP100 (SP100 nuclear antigen)
- SPRED1 (sprouty related EVH1 domain containing 1)
- SRPX2 (sushi repeat containing protein X-linked 2)
- STAT5A (signal transducer and activator of transcription 5A)
- STC1 (stanniocalcin 1)
- TBXA2R (thromboxane A2 receptor)
- TEK (TEK receptor tyrosine kinase)
- TGFB1 (transforming growth factor beta 1)
- TGFBR3 (transforming growth factor beta receptor 3)
- THBS1 (thrombospondin 1)
- TMEM201 (transmembrane protein 201)
- TNF (tumor necrosis factor)
- VASH1 (vasohibin 1)
- VEGFA (vascular endothelial growth factor A)
- WNT5A (Wnt family member 5A)
- ZNF580 (zinc finger protein 580)

GO term: regulation of endothelial cell migration
Any process that modulates the rate, frequency, or extent of the orderly movement of an endothelial cell into the extracellular matrix to form an endothelium.
Identifier: GO:0010594
Parent terms: is a regulation of cell migration
Regulates: regulates endothelial cell migration
Child terms with annotated genes: positive regulation of endothelial cell migration (50); negative regulation of endothelial cell migration (30); regulation of blood vessel endothelial cell migration (44); regulation of endothelial cell chemotaxis (9)
